Organism: Homo sapiens
Source: miEAA, miRTarBase mature

microRNAs (14):
hsa-miR-6728-3p, hsa-miR-4424, hsa-miR-7160-5p, hsa-miR-93-3p, hsa-miR-496, hsa-miR-5701, hsa-miR-3692-5p, hsa-miR-107, hsa-miR-8077, hsa-miR-526b-5p, hsa-miR-4663, hsa-miR-6071, hsa-miR-511-5p, hsa-miR-431-5p

microRNA set: GPR89B
